Organism: Homo sapiens
Source: Harmonizome dataset CCLE Cell Line Gene Expression Profiles
Set type: cell line
Association: gene-cell line associations by differential expression of gene across cell lines
Measurement: gene expression by microarray

High expression (277):
PRB4, TOM1L2, UPK1B, MPRIP, AGBL3, LLGL1, FCN2, B9D1, PLA2G2F, TACC3, KRT13, SRC, FABP4, ALKBH5, DRG2, TMEM129, THEM6, PROM2, CSTB, IVL, TNP2, TAGLN2, FGFR3, LY6D, DMBX1,
MAPK7, SPATA25, EDARADD, SREBF1, BHLHE23, INO80C, GKN1, HSF2BP, SNCG, MGC15705, CST8, MICALL1, ZNF219, PDXK, DMP1, ZNF836, NELFB, TSSK2, KRT77, MVK, CNKSR1, BLCAP, SLC2A9, ARHGAP23, LYPD3,
KRT4, ADGRF4, POU2AF2, NIPAL4, TGM5, CTBP1, SERINC2, VILL, FLII, UPK2, CHAF1B, TMPRSS4, MOB3C, CHMP4B, SLC1A6, ITGB4, PRSS55, SLC29A3, ANKRD65, PEDS1, RRP1, RXRA, TRIM29, MIEF2, SH3BP1,
BCAP31, EPHA1, SEC14L3, ADAM3A, LOC100506406, CAPNS2, GLTP, GLRA2, IFT25, ZNF846, KRABD1-AS1, TMBIM1, KCNJ15, BBLN, HOXD12, ADISSP, PTGES, FMO6P, NECTIN1, TVP23C, RAI1, GALNT1, UPK1A, PFKL, SHMT1,
SUMO3, COPS3, EPN2, TRAV12-3, RNF4, SPATA32, GNAO1-AS1, CRYZL1, CCDC70, MTCP1, CTSZ, ACOT11, LY6E, CAMK2G, LOC100129476, DUOX1, DUSP9, ADORA2B, TTC19, PDE6C, PLXNA1, EPHB6, TRAV6, FAM215A, C11orf40,
NRAP, RHBG, RNF126, SLC41A3, DNM2, GJB6, SH3GLB2, MMRN2, MDFI, WNT11, DTNB, CYP11A1, PEMT, TNFRSF21, GRK4, CST9, TTC22, SAMD15, SLC39A2, BTBD16, TRAK1, PADI4, VWA1, OXGR1, SSTR4,
USP16, C1QTNF6, MTUS2, PGLYRP4, ATP1A4, FAM181B, CCDC7, PCGF3, PCED1B, SLBP, GNRH2, MANBAL, S100P, SLC2A4RG, LUM, SPRR3, CLEC4G, TRAV12-2, PLEKHG7, ACKR3, PGLYRP3, SMCR8, PWRN2, ASCC2, MAF1,
DAAM1, CAPS, WDR1, CC2D1A, CLCA4, CTSH, SLC75A1, USP31, UPK3B, OTUB1, PARD6G, SYTL4, LOC100505664, KRT1, LOC285740, MED9, ZNF704, NRG4, IL17RE, PTPRR, EVPL, CROT, LOC338963, ARFRP1, CHMP1A,
DGAT2, AP1B1, MB, ANAPC2, ZNF624, VSIG2, ADD1, YWHAB, CDC50B, CFAP97D1, MAPRE3, CYP27C1, WNT10A, ATPAF2, ITGB6, WFS1, OSBP2, AGBL5, ZNF385A, SACK1F, ZNF552, KRTAP9-9, TMEM203, CAMK2N1, KREMEN1,
ELOA2, SOX21, RIPK4, GID4, DHRS7B, RGS12, JPT2, AKT1S1, TMEM259, LOC154872, CAPN1, SPINK7, STXBP2, BMP10, GRIN2D, BMP3, DHRS11, BPGM, HTR3B, TRIM7, PTPRU, ZNF440, TBC1D10A, ZDHHC12, MKNK1,
CASP14, BCAS1, ACSF2, CLMB, XDH, GID8, OCIAD1, SPICE1, SLC44A3, FAM174B, FAM13A, NDRG2, PANX3, MPZL2, TINAGL1, PDLIM1, LYVE1, ADRM1, SSNA1, FBXW9, LYPLA2, TPRXL, TEX13B, RAPGEFL1, FURIN,
PPDPF, FZD6

Low expression (223):
RABEP1 IFRD1 SLC23A2 CT62 TMEM132C PSIP1 GRM3 OPRK1 CALHM5 ABCG8 ITIH5 ABL2 C14orf39 DDIT3 ZFR2 FABP3 UGT2A3 GCNA GNAT3 TBXAS1 TUBBP5 PTGR2 RBM6 ZNF281 LOC100506403
CLXN BEST2 KCP PI15 KLK1 ACKR1 GRIN2A SYT6 FCGR3B MATN1 ZFTA SETX CRB2 SLC6A5 ZFR SLC6A19 LSM1 R3HDM1 LOC728084 USP4 ATXN7 KCNV2 PCDHGB5 CDH17 GNAT1
GLDN SLC15A3 GUCY1A2 NHLH1 TNFSF12 AGTPBP1 DCUN1D4 CFAP97 MRGPRX1 RAB33B MMP20 TAS2R39 SH2D6 SLC38A5 WFIKKN2 SLC25A20 RGS7BP MGC16025 RETNLB RFX5 DCP1A LOC100130219 CDKN2A-AS1 IL2RB PRELID3A
LOC643201 SIX6 RCCD1 RTN1 CRYBA4 FBLL1 UBE2G1 GPR22 KRABD1 SPDYE1 KBTBD12 GSX1 LRRC4B ADAMDEC1 PPP4R2 RCHY1 CYBB THAP1 IL5 TIMM10B ERC1 FAM169BP COL9A1 SERTAD2 PNOC
BTN2A2 PROX1-AS1 EXOC8 LOC100130992 KAT6A SIK3 OR3A2 CAMP NME3 SEC22B ERICH6 GARIN6 FNDC8 PELP1 AFM ST8SIA5 FUT5 SCAMP5 BAG4 CNDP1 RBM5 NDUFA10 KIT C7 LOC100506446
IFT38 KIF17 AMELX TLN2 ORC4 MATK ZFP91 TRAC LOC283038 TMCO2 KCNT2 KCNG3 MAK16 ASNS SLC30A4 METTL16 BCORL1 NKPD1 ALDH1A2 CARD8 SNHG32 SLC43A2 JAML BAG2 SYCE1
BANP CASD1 ZNF90 KCNAB3 POLR2B COL11A2 SACK1E FCRL2 OSCAR CD40LG DHX33 SOX11 YY2 QRICH1 DYRK1B PLCZ1 ADAM33 NLRX1 SLC16A1 RORA KCTD6 ZNF8 ETFBKMT CAPZA3 SLC9A6
GCG LGI2 DVL2 CTNS GNAT2 GPAT4 IP6K2 SHD EDNRB CCAR2 STOM ANKFN1 SLC4A1AP TAMALIN RFX4 NOS2 COX19 LOC200772 HORMAD1 KLHDC8B PAX2 KLKB1 LOC340017 STK32B FGF5
MCHR1 TRIM37 LOC728613 SLC25A41 POU5F1P4 LAT2 SDE2 KIAA1755 OR5E1P ARPIN FAM171A1 PGLYRP1 FOXE3 TARS3 NTN3 PPID GRIK1-AS1 MRM3 PLRG1 INTS12 ZNF546 CDIP1 LOC146513

Set: RT112
Human urinary bladder transitional cell carcinoma established from the transitional cell carcinoma histological grade G2 excised from a female patient with untreated primary urinary bladder carcinoma in 1973. (BRENDA Tissue and Enzyme Source Ontology, BTO_0003724)
